Set: apical part of cell
Species: Homo sapiens
Database: Harmonizome dataset GO Cellular Component Annotations 2015
Description: The region of a polarized cell that forms a tip or is distal to a base. For example, in a polarized epithelial cell, the apical region has an exposed surface and lies opposite to the basal lamina that separates the epithelium from other tissue. (Gene Ontology, GO_0045177)
Link: http://amigo.geneontology.org/amigo/term/GO:0045177
Set type: cellular component

Genes (82):
- ABCB11 (ATP binding cassette subfamily B member 11)
- ACP3 (acid phosphatase 3)
- ACVR1 (activin A receptor type 1)
- ADCY10 (adenylate cyclase 10)
- AFDN (afadin, adherens junction formation factor)
- APP (amyloid beta precursor protein)
- AQP1 (aquaporin 1 (Colton blood group))
- AQP8 (aquaporin 8)
- ARHGEF18 (Rho/Rac guanine nucleotide exchange factor 18)
- ATP6V0A4 (ATPase H+ transporting V0 subunit a4)
- ATP6V1C1 (ATPase H+ transporting V1 subunit C1)
- BTD (biotinidase)
- BYSL (bystin like)
- C5AR1 (complement C5a receptor 1)
- C5AR2 (complement C5a receptor 2)
- CA2 (carbonic anhydrase 2)
- CDC42 (cell division cycle 42)
- CDH1 (cadherin 1)
- CHL1 (cell adhesion molecule L1 like)
- CLCN5 (Cl-/H+ antiporter 5)
- CLIC4 (CLIC family member 4)
- CRHR1 (corticotropin releasing hormone receptor 1)
- CTNNB1 (catenin beta 1)
- CTSV (cathepsin V)
- DAB1 (DAB adaptor protein 1)
- DCHS1 (dachsous cadherin-related 1)
- DPEP1 (dipeptidase 1)
- DRD3 (dopamine receptor D3)
- DVL2 (dishevelled segment polarity protein 2)
- DYNC2H1 (dynein cytoplasmic 2 heavy chain 1)
- DYNC2LI1 (dynein cytoplasmic 2 light intermediate chain 1)
- EDA (ectodysplasin A)
- EDAR (ectodysplasin A receptor)
- EMP2 (epithelial membrane protein 2)
- ENPEP (glutamyl aminopeptidase)
- EPB41L4B (erythrocyte membrane protein band 4.1 like 4B)
- EZR (ezrin)
- FAP (fibroblast activation protein alpha)
- FAT4 (FAT atypical cadherin 4)
- GPSM2 (G protein signaling modulator 2)
- HFE (homeostatic iron regulator)
- HOMER1 (homer scaffold protein 1)
- HOMER2 (homer scaffold protein 2)
- IFIT5 (interferon induced protein with tetratricopeptide repeats 5)
- IFT88 (intraflagellar transport 88)
- INSC (INSC spindle orientation adaptor protein)
- ITGA8 (integrin subunit alpha 8)
- ITPR3 (inositol 1,4,5-trisphosphate receptor type 3)
- JAG1 (jagged canonical Notch ligand 1)
- LDLR (low density lipoprotein receptor)
- LGMN (legumain)
- MGST1 (microsomal glutathione S-transferase 1)
- MSN (moesin)
- MYL12B (myosin light chain 12B)
- MYO6 (myosin VI)
- NEDD1 (NEDD1 gamma-tubulin ring complex targeting factor)
- NF2 (NF2, moesin-ezrin-radixin like (MERLIN) tumor suppressor)
- NHERF4 (NHERF family PDZ scaffold protein 4)
- NUMA1 (nuclear mitotic apparatus protein 1)
- NUMB (NUMB endocytic adaptor protein)
- OOEP (oocyte expressed protein)
- P2RX4 (purinergic receptor P2X 4)
- PARD3 (par-3 family cell polarity regulator)
- PARD6A (par-6 family cell polarity regulator alpha)
- PARD6B (par-6 family cell polarity regulator beta)
- PLAT (plasminogen activator, tissue type)
- PRKCA (protein kinase C alpha)
- RDX (radixin)
- REEP6 (receptor accessory protein 6)
- SLC11A2 (solute carrier family 11 member 2)
- SLC25A27 (solute carrier family 25 member 27)
- SLC4A9 (solute carrier family 4 member 9)
- SPP1 (secreted phosphoprotein 1)
- SRR (serine racemase)
- SVBP (small vasohibin binding protein)
- TJP1 (tight junction protein 1)
- TUBG1 (tubulin gamma 1)
- USH1C (USH1 protein network component harmonin)
- USP9X (ubiquitin specific peptidase 9 X-linked)
- VAMP7 (vesicle associated membrane protein 7)
- VASH1 (vasohibin 1)
- VCAM1 (vascular cell adhesion molecule 1)
